Organism: Homo sapiens
Source: Harmonizome dataset Pathway Commons Protein-Protein Interactions
Set type: interacting protein
Association: protein-protein associations from low-throughput or high-throughput protein-protein interaction data
Measurement: association by data aggregation

Genes (1473):
ARF6, MORF4L1, RPLP2, NF1, LUC7L, LRRC59, HEXIM2, ARHGEF1, TRIM21, PKM, MRPS9, PRCC, CDK1, HNRNPL, HSPA6, RBM14, ACOT13, RPL19, EIF3D, BRD4, NAP1L1, THOC2, BAZ1A, PSMD13, MYL6B,
EBNA1BP2, USP48, PLOD1, HELLS, EIF3C, SRPRB, IMP3, RPL28, TUBB1, LONP1, SNRPB, MYH9, YBX1, DHX8, POLR3C, STRBP, ANAPC1, SNAPC4, SRPRA, SPTAN1, PRPF4, IPO5, RPS29, MCM3, EXOSC5,
PDF, TRIM29, DEPDC7, GTPBP10, NOP58, LDHA, PSMG1, EIF3I, MSH6, EEF1E1, TMPO, SCYL2, MAPK6, PNPLA6, PRDX3, EXOC2, VPS28, CNBP, ATAD3A, XRN2, SMU1, CHD4, FAR1, DDX42, NSUN4,
MAD1L1, RPL3, CPSF1, ETV6, HADHB, SHOC2, HMGB3, SRSF6, ANP32B, AKR1C1, POLR1A, PI4KA, NUDC, TUBA1A, AFDN, GSTK1, RBM26, GTF2I, GTF2E1, CNOT3, AIFM1, GTF3C4, CLIC2, AIMP1, SCRIB,
ERCC6L, VAT1, NOC4L, AGBL1, SEC23B, CASP4, LMO7, RPA2, PNN, POLR2I, OLA1, LRBA, POLDIP3, RPN1, FUS, IPO9, MRE11, RPL4, ADNP, DHX16, MCM5, RPS24, NEURL4, CENPV, RPL32,
LGALS1, RNF2, U2SURP, RAVER1, IPO4, SRSF2, PCF11, UBL4A, FUBP3, TARDBP, HNRNPAB, RAB10, HSPA12A, RTRAF, FLNB, TUBA3E, DPF2, SIPA1, PFKL, SPEN, SSRP1, DIMT1, MRPS2, PTGES3, INTS15,
KDM1A, DSP, CLPB, IGF2R, SUPV3L1, ANXA7, PELO, SNRPB2, NAPG, PSMB2, NOP14, RPL18, RPL22, DRG1, SEC24C, DDX19A, MRPS12, RPL24, ST13, LASP1, MRTO4, MAP4K4, EEF1G, NOP53, BID,
MED12, METTL16, MCM2, MRPL12, DDX27, KPNA2, CLTC, NBN, RAB7A, SMAP2, ITGA5, RBM39, NELFE, TRMT61A, ARGLU1, NIBAN2, NRG1, CAPRIN1, RPL36A, RPS10, DDX28, RPL12, PCNA, VPS33A, SNW1,
HNRNPA0, EMG1, TAF5L, KTI12, LDLRAP1, MAP7, RPS13, MRPL22, GEMIN6, RPS27, SRP14, RFC3, GTF3C1, CSNK1A1, EIF5, AP2A1, CDC5L, CPSF2, H1-1, BLM, CHCHD1, TRIM25, SEPTIN2, STX4, RBBP4,
EEF1A1P5, VAPA, ASCC3, DNM2, LRWD1, NFKB2, RBM7, WDR6, RPL21, CLP1, BZW1, GNL3, ZFP91, PLK1, FMR1, YLPM1, GSTO1, RAB35, HSPA1B, EEF1B2, NAA38, CWC15, MLH1, BUB1, MRPS7,
LMNA, POP1, HBS1L, FIP1L1, HNRNPA2B1, DDX47, PGD, CAVIN1, POLR2E, GRK5, SART1, GPKOW, CELF2, RPL26, CORO1B, ANAPC7, ACACA, U2AF1, ARF4, TMOD3, LSM14A, PABPN1, FSCN1, TBL2, SYNE1,
PTBP3, PRRC2C, DNAJB1, DHX15, KIF2C, ECT2, NUP37, G6PD, ACOT9, NSF, CPSF6, CCNT1, CDC20, PDLIM5, PICALM, AUH, CKAP5, VRK1, RPS2, DDB1, PSMA6, CNP, TUBB6, PSMA2, RAB11B,
HSPA1L, PTRH2, NMT1, HACD3, CNOT1, RRP12, GOLGA2, QKI, EIF4G2, RPS28, EIPR1, MAPRE1, TARS1, YWHAZ, POP4, ILK, TUBB4B, CEP55, PPP2R1B, RFC2, TNPO1, MYL4, RNF130, PDCD5, PARVA,
MAPK1, MTA2, PRDX6, SPTBN1, TAOK1, SRRM2, PPM1D, SNX2, NDUFA5, CHD1L, YWHAQ, A1CF, HNRNPD, DAZAP1, DCTN2, ATRX, PSMD11, RBM17, EXOSC2, DDX6, MRPS14, PLEC, MAPKAPK5, RPS8, RPS4Y1,
ORC3, YTHDC2, LYZ, KHSRP, TRIP13, MRPS16, DDOST, ASCC2, NUP205, RAP2B, MRPS27, XRCC6, PTCD3, SF3A1, RPLP1, KMT2D, PPP2CA, MTREX, HMGB2, RPS12, ANXA1, KIFBP, SEC31B, SMARCB1, FUBP1,
EZR, TSGA10, MRPS31, CAPZA1, LIG3, CCT5, HUWE1, LARP4, GOLGB1, NSUN2, MSH2, TUBGCP4, POLR2C, SNRPA1, MYO15B, DDX1, RPLP0, MAP2K3, ATM, CAND1, USP15, MAP2K4, PSMB3, APOBEC3C, RSU1,
SNRPD2, H1-2, RPS15, PRMT5, MRPL9, NPLOC4, ILF2, MACF1, FERMT3, EXOSC6, MRPL13, SNRPA, EEF1A1, HADHA, DAB2, EIF2B5, PRMT1, SCAF4, UBE2S, NAPA, MAX, PDCD6IP, RPS26, DBR1, NR2F6,
PDCD10, H1-3, GSDME, NARS2, ATP6V1B2, COPS5, POLR2A, ARID1A, HSP90B1, CCT7, NCAPD2, LAS1L, TRMT2A, CHEK1, KIF4A, UFL1, HSD17B4, EWSR1, PES1, KCTD12, RPS25, ZW10, DTYMK, POLE, API5,
FHOD1, UPF2, RUVBL2, HNRNPM, EIF2D, VPS36, SOX15, RPL38, CLINT1, SF3B2, ATR, LARP4B, SMC3, GTPBP4, C1QBP, AP2M1, IRF3, ZC3H11A, SNRPE, ASF1B, RPL36, ANXA11, HARS1, FXR1, SF3B3,
NOP2, PSTPIP2, HNRNPUL2, RBM19, SMURF2, BUB1B, RBM45, DDX41, DLD, LYAR, MRPS6, HNF4A, EDC4, HIRA, CDK3, AFG2B, MAGED2, THBS1, NOM1, ARF5, NUP107, PSMG2, CSNK2A1, SRSF5, GRWD1,
ITPK1, CWF19L1, BYSL, MPG, POLR3A, WDR5, CLIC5, ACTR1A, GPATCH4, RPS3, H2BC12L, RBM3, RFC5, EEF1D, CSDE1, CSTF2, NUP210, AURKA, RPS23, RBM15, H1-5, APEX1, CSTF3, NOA1, DDX39A,
MTFMT, PSMC4, MVP, DDX56, ALDH1B1, DNAJA1, PSMC2, KPNB1, PARP1, SNUPN, NDUFV2, CCAR1, SMARCA2, MRPL11, GTPBP1, CLNS1A, SENP3, VARS2, SEPTIN7, PYCR3, NFIC, ELF2, RXRB, PRPS2, ERCC1,
NR2C2, DNM1L, H1-4, IQGAP1, XPO5, CHD3, BCL7C, MYH10, CCT3, PWP2, RARS1, PEG3, SRSF4, SRP9, NARS1, NDC80, METAP2, RBM12, TBL1XR1, MICU2, SNAP23, NIPBL, VCL, SRP54, NR2F2,
VPS35, BMP2K, H2BC12, HDAC1, KIF2A, POLR2B, RAD21, ARL2, TPM3, H3C2, CKAP4, LSM12, PSMC1, RPS6, KARS1, CLTB, LRRC47, MYL12B, FGFBP1, FASN, TUBGCP3, APBB1IP, NCOR2, CPSF3, ROCK2,
LRPPRC, NUCLEOLIN, ESYT1, NTN1, FBL, PRPF31, PRKDC, SUB1, PPP1R10, POLR2H, NXF1, YWHAE, COMT, MOGS, CDKN2AIP, DDX50, PBXIP1, KIDINS220, POLR1G, SLC3A2, MRPL15, CELF1, PHF5A, SLC1A3, RPUSD2,
KIF21A, NIPSNAP1, ACTL6A, ATP5F1B, EPS15, TRIM28, COPA, SCAF8, HNRNPH3, DDX46, AKAP1, RTCA, FEN1, UBD, PSMD12, TNFAIP2, PUS1, NHP2, EHMT1, EIF3K, GMPS, COPB2, HTATSF1, DDX39B, PKN2,
PNO1, TCP1, P4HB, CFL1, RNF32-DT, RPS4Y2, H1-0, ARFIP1, S100A10, G3BP2, SNRPD1, SSBP1, MRPS18B, TRAP1, DKC1, RPL13, EIF2B1, RPL13A, IGF2BP3, STAG1, COPS6, SLC25A1, ASPH, CNN2, OXSR1,
SETX, DMAP1, PKP3, SF1, TK1, RAB5C, PSMD2, CDK12, TAF15, EIF3A, IDI1, TWF1, INTS8, SEC22B, USP7, DOCK1, CCT6A, DUS3L, STAG2, UBN1, RNMT, EXOSC4, RPL7, AURKB, GTF3C2,
DYNC1LI1, H2BC11, PFKP, PIP4K2A, RCOR1, FASTKD2, RPS17, PWP1, EPRS1, EIF4H, CTNNA1, SYNCRIP, TRMT112, METTL13, THAP1, SEPTIN9, CNOT12, RAD18, EPS8L2, ZNF787, EPB41L2, MRPS15, UTP3, EPN1, AARS1,
PSMD3, IMPDH2, SLC25A5, DARS1, RACGAP1, WRNIP1, ZC3HAV1, SLTM, RUVBL1, DDX5, ANLN, HNRNPH1, DIAPH3, PTBP2, PPID, ANXA2, SF3B5, H4C6, TFB2M, MTDH, MRPL40, VPS52, EIF3G, ZFR, UPF1,
NUDT21, COPG2, EIF2B4, CMAS, FLNA, KIF27, HSPB1, DOCK8, INTS13, RFC4, C8orf33, ACTBL2, STRAP, BZW2, NAA15, SNRPC, CDC42, NME2, USO1, CDC27, RPS11, AFG2A, HSP90AB1, MICU1, RPL27,
DDX55, DIAPH1, SREK1, EPB41L3, UNC45A, SRSF7, PRKCI, MRM1, GNB3, G3BP1, RAC1, CCT2, PFKM, DNAJC13, VPS26A, ERAL1, LUC7L2, CCDC124, KRT2, RPS6KB2, PSMC3, HSPG2, MAGEE2, ZNF638, KANK2,
DYNC1H1, EFTUD2, SRP68, EPB41, HDGF, FDFT1, NDUFA9, PSMC6, RPS7, UCHL5, MAP4, SFPQ, RPS18, TSLIG3A, SRPK1, CHLSN, TJP2, STAU1, PAFAH1B2, CHERP, HIC2, XRCC5, MPO, MTA3, NELFB,
INTS3, PRPF6, KANSL1, SRP19, HARS2, YWHAH, GNL2, HMGA1, HERC2, BMS1, TOX4, QARS, PARP4, CPNE1, MLKL, UBE2M, TRRAP, TSG101, ALDOA, NDUFA2, ILF3, KCTD9, H1-10, POLRMT, BROX,
AQR, MPP1, SND1, U2AF2, MRPL18, RAP1B, DECR1, TSLIG3C, IK, EIF4A2, RPS6KA4, INTS1, NOC2L, STOM, POLR3E, RFC1, MELK, RPL29, STON2, LSM3, FERMT1, SYMPK, PRKCB, NOP16, GTF3C3,
ACTN4, ACTR2, CDC16, PLRG1, SF3A2, ELP1, TPR, SGPL1, HEXIM1, NUF2, RFX5, PRKAB1, HNRNPA1, CAPG, CDK9, MBD3, TPX2, EIF3L, ARRB1, LAMA5, DYNC1LI2, TTK, TGM2, ENAH, EPPK1,
CDC23, CTCF, NOC3L, MAP2K2, RPP30, TUBB3, LIN28B, ECPAS, SMC4, AIP, RPL7A, GNA14, RPS15A, EIF4B, SMARCA5, TAF12, KHDRBS1, NCOR1, CHD7, RCC1, DDX19B, ALYREF, UTP23, RBM27, ABT1,
PDIA6, PRPF8, DHX30, KRT10, EXOC3, RPA1, SSB, FARP1, TRMT1L, AP3B1, SUMO2, PECR, TARS2, EIF3E, EEF1A2, PTBP1, MDN1, VPS51, GRB7, MATR3, BCAS2, FN1, MAP2K7, MORF4L2, RANGAP1,
BABAM1, IPO7, CPT1A, DCC, ATP5PO, HP1BP3, KRT31, ZC3HC1, PRPF19, PDLIM7, ACIN1, NCAPD3, PAK1, MDH2, RBMX, PCNT, NME4, DDX3Y, MGME1, STIP1, H2BC7, PPP2R1A, POLR3D, TMEM214, ETF1,
NUP93, ATP5F1D, HKDC1, SRSF11, TFRC, BAG6, DDX21, ABCF3, PELP1, BRD7, UBE2Q1, LRRC1, PSMA5, INTS14, LSM14B, AHNAK, DHX38, HSPA5, SMARCAD1, ZYX, RPL17, NDRG1, NECAP2, EIF5B, RPS4X,
EIF3H, ERLIN2, TRUB1, KNL1, ARPC3, KRT5, GCN1, LSM1, NELFCD, PHB1, SEH1L, TOP1, DAP3, PPFIA1, SUMO1, MED4, HNRNPU, MRPS26, CDC73, INTS10, UBAP2L, GART, HDLBP, HSDL2, ZNF326,
LUC7L3, NACA, CBX3, SMN2, TFG, RPL15, HIP1R, RPL26L1, AKAP8, ZRANB2, RBM42, GUF1, IFI16, CACYBP, RPL27A, RPL6, MRPL41, DDX23, PAXIP1, GRSF1, PLD3, PLCD3, GULP1, WDR36, RPL14,
COPE, UTP14A, GDI2, RTCB, TKT, RPL35A, USP39, PRPF40A, CCDC59, EIF4E3, LIMS1, MAGT1, SLIRP, NCBP1, TFAM, RPL35, DOCK5, RPL8, PUM1, ESYT2, ACTB, A2M, DDX17, SNX12, SFI1,
TAF9, RBBP7, ITGAV, ANAPC2, EIF2S2, MCM6, GTF3C5, RPP38, RBM4, RPS16, EXOSC10, RIF1, CARD10, FLOT2, DDX3X, SRSF9, ARFGEF2, STXBP3, PDHB, EXOC4, PSMC5, CPSF7, EPB41L1, CAVIN3, GEMIN5,
XPO1, HNRNPF, HSPA8, INTS12, FANCD2, GEMIN4, TAF1, CSE1L, GNAI3, MARCKS, HDAC2, PSIP1, TLN2, EXOC1, ADD3, TANC2, SHC1, POGZ, NUP153, CNOT10, PABPC1, INTS6, MRPS34, LRRC40, TIA1,
RBM10, KRT18, TJP1, THRAP3, LENG9, FARSB, GLUD1, ADD1, LARS1, ASF1A, RPL10A, EIF4A1, RNF17, LSM7, PRKCA, DDRGK1, MRPS23, RRS1, WIZ, TRAF6, HAUS7, CTTN, COPS3, IARS1, SMARCD1,
ATP5PB, NCAPG, CDK2AP1, SNU13, ERI1, AP1B1, CORO1C, HNRNPLL, PCBP2, KRT1, DOCK2, GTF2B, RANBP2, HS2ST1, PRKAG1, NAT10, HNRNPK, RPS19, TIAL1, SRRM1, UBE2N, TUBG1, SUPT16H, PUF60, NPM1,
GAR1, RPL23A, SMARCC2, TSLIG3B, SF3B1, HSPA9, FAU, EIF5A2, YY1, ITGB1, GNAS, EIF2B2, CTNND1, MPHOSPH10, AIMP2, TUFM, RECQL, LCP1, WDR33, RBBP5, SRSF3, EEF2, RIOK1, SNRNP40, NACC1,
HMGB1, HPSE, COBLL1, VPS53, GH1, GALE, EMD, TUBA1C, ACTR3, VASP, YBX3, ZBTB7C, CIRBP, FYTTD1, VIM, CCDC86, CDK2, H2AC1, HNRNPR, SRRT, SIN3A, EIF3B, RPL34, DNAH1, HNRNPA3,
ATP5F1A, SEC61B, ZC3H15, PGK1, TTC9C, RPL10, BAG2, SSUH2, SSR1, DPY30, MYBBP1A, RPL31, CCT8, EEFSEC, SRP72, MSN, LSG1, EIF3M, NFATC2IP, BRD2, YWHAG, SHROOM3, SLC25A3, NOLC1, PRP4K,
PDAP1, EML4, ARHGEF2, POP5, SRI, MRPL48, ARPC4, NOP9, METTL1, UBC, RALY, SDAD1, RPS3A, SMARCC1, GATAD2B, FANCI, STAT3, PIK3R4, COPB1, NSUN5, PUM3, BRIX1, YEATS4, RNH1, H2BC5,
CUL1, PSMA7, DHX9, VPS33B, RING1, AP2B1, EHD4, HLA-B, BCLAF1, SET, WAPL, BUB3, EXOC7, UBE2L3, FLOT1, POLR1C, PRRC2A, SNRNP70, GATAD2A, GPS2, SMCHD1, TFPI, PHGDH, TUBA4A, USP24,
PAICS, MED16, ARCN1, EIF2S1, EHD1, CLASP1, AP2A2, STAB1, ATP5F1C, RCC2, PBRM1, MARS1, HLTF, RAE1, TSR1, ATP5PD, EIF2B3, DHCR24, PSMD1, TUBGCP2, XPO6, UBA52, PARVB, UMPS, PSMB1,
RPS14, C19orf53, ESRP2, NELFA, SF3B4, BRD8, PGAM5, FAM120A, MPP2, MYC, CHD8, NME1, HNRNPDL, KPNA1, TLN1, LAD1, EHHADH, DNAJC9, RFX1, RPSA, LARP1, GTF2E2, TTLL12, CPNE3, SAR1A,
IKBKE, TRA2B, PPP1CA, RRP1B, PUM2, PSPC1, UHRF1, SMC1A, RPL37, SEC23A, RPL23, ZCCHC3, GAPDH, ARAP1, SUGT1, MARCKSL1, BTAF1, HSP90AA1, ITGA4, EXOC5, SLC27A2, RSL1D1, TSLIG2, EIF1B, THOC1,
NCAPH, HNRNPH2, EIF4A3, EXOSC3, EIF4E, MRPS28, ATIC, SNRPD3, ORC2, PEG10, DIS3, EIF3F, MYL6, PURA, GLRX3, DDX54, TRIM56, ME2, USP10, DHRS2, SF3A3, SRSF1, CSNK2B, ZC3H4, RAMAC,
PTK2, NDUFS3, SMC2, RPL5, YTHDF2, FAF1, LSM2, H2AZ2, RPS9, CCT4, PRPF3, SMARCE1, SSR4, SPATS2L, TECR, ELAVL1, IGF2BP1, PUS7, MARK2, ENO1, NONO, DCTN1, DIDO1, PSMB5, NOB1,
TMEM109, CPSF4, UBA5, EIF2AK2, NUP155, SERBP1, KIF11, WDR18, POLD1, SNRNP200, MRPS17, LDHB, CCNB1, TRIP12, TRMT6, ESF1, TSN, CAP1, ABCF1, LSM6, SUPT5H, TUBB, THUMPD1, CAPZB, MED12L,
MRPS35, PCBP1, CSK, RAD50, PAK4, PA2G4, BUD23, YES1, SQSTM1, GSPT1, STK24, ACLY, RASAL3, YWHAB, EIF4G1, NOP56, LIN7C, DDX18, H3-3A, HSPD1, COPG1, IGF2BP2, HNRNPC

Gene list: EIF2S3
eukaryotic translation initiation factor 2, subunit 3 gamma, 52kDa. The protein encoded by this gene is the largest subunit of a heterotrimeric GTP-binding protein involved in the recruitment of methionyl-tRNA(i) to the 40 S ribosomal subunit. [provided by RefSeq, Jan 2010] (NCBI Entrez Gene Database, 1968)
Link: http://www.ncbi.nlm.nih.gov/gene/1968
